Organism: Homo sapiens
Source: Enrichr library BioPlanet 2019
Set type: genes taking part in a curated pathway
Resource: https://tripod.nih.gov/bioplanet/

Genes (17):
APBB1IP BCAR1 CRK FGA FGB FGG FN1 GRB2 ITGA2B ITGB3 PTK2 RAP1A RAP1B SOS1 SRC TLN1 VWF

Set: GRB2-SOS provides linkage to MAPK signaling for integrins
